Organism: Homo sapiens
Source: Harmonizome dataset ClinVar Gene-Phenotype Associations
Set type: phenotype
Association: gene-phenotype associations by crowd-sourced curation
Measurement: genetic association by literature curation

Genes (4):
PMS2, MLH1, MSH2, MSH6

Set: Lynch syndrome
Hereditary nonpolyposis colon cancer (HNPCC) is a cancer-predisposing condition characterized by the development of colorectal cancer (CRC), endometrial cancer, and various other cancers (such as malignant epithelial tumor of ovary, gastric, biliary tract, small bowel, and urinay tract cancer) that are frequently diagnosed at an early age. Two types of HNPCC have been reported: Muir-Torre syndrome and non-polyposis Turcot syndrome (see these terms). (Orphanet Rare Disease Ontology, Orphanet_144)
Link: http://purl.bioontology.org/ontology/SNOMEDCT/315058005
